Organism: Mus musculus
Source: Mouse Genome Informatics, Mammalian Phenotype annotations of single-gene genotypes

Genes whose perturbation gives this phenotype (1):
- Kcnq1 (potassium voltage-gated channel, subfamily Q, member 1): Kcnq1<tm2Kpfe>/Kcnq1<tm2Kpfe> PMID:15498462; Kcnq1<tm1Kpfe>/Kcnq1<tm1Kpfe> PMID:11226272

Further genes annotated to more specific terms (5):
- Atp2b2 (ATPase, Ca++ transporting, plasma membrane 2)
- Emx2 (empty spiracles homeobox 2)
- Igf1 (insulin-like growth factor 1)
- Lmx1a (LIM homeobox transcription factor 1 alpha)
- Marveld2 (MARVEL (membrane-associating) domain containing 2)

Phenotype: syndromic hearing impairment
hearing impairment that is usually associated with malformations of the external ear and other inherited signs and symptoms
Identifier: MP:0006330
Parent terms: is a impaired hearing
Child terms with annotated genes: syndromic hearing loss (5)
